Disease: platelet-type bleeding disorder 20
Species: Homo sapiens
Database: Rat Genome Database disease ontology annotations
Description: A blood platelet disease characterized by autosomal dominant inheritance of increased bleeding tendency, thrombocytopenia, decreased platelet dense granules and ATP secretion, and impaired megakaryocyte maturation that has material basis in heterozygous mutation in the SLFN14 gene on chromosome 17q12.
Identifier: DOID:0111055
Synonyms: autosomal dominant thrombocytopenia with platelet secretion defect; BDPLT20; SLFN14-related condition
Parent terms: is a autosomal dominant disease; is a blood platelet disease; is a Inherited Blood Coagulation Disease; is a Hemorrhage
Evidence codes: IAGP association of genotype and phenotype

Genes annotated directly (1):
- SLFN14 (schlafen family member 14): IAGP from ClinVar; IAGP from OMIM; IAGP from ClinVar PMID:25741868; 2 more
